Organism: Mus musculus
Source: miEAA, GO Annotations indirect mature

microRNAs (1):
- mmu-miR-15a-5p

microRNA set: cellular response to alkaloid (GO:0071312)
